Disease: familial cold autoinflammatory syndrome 2
Species: Homo sapiens
Database: GenCC gene-disease validity submissions
Identifier: MONDO:0012724

Genes (1):
- NLRP12 (NLR family pyrin domain containing 12): moderate (autosomal dominant, Ambry Genetics); strong (autosomal dominant, Labcorp Genetics (formerly Invitae)) PMID:18230725 PMID:24064030; strong (autosomal dominant, Laboratory for Molecular Medicine); supportive (autosomal dominant, Orphanet) PMID:18230725; 1 more
